Organism: Macaca mulatta
Source: Gene Ontology annotations
Aspect: molecular function
Further genes annotated only to more specific terms: 1100
Evidence codes: IBA biological aspect of ancestor; IEA electronic annotation; ISS sequence or structural similarity

Genes annotated directly (8):
- AR (androgen receptor): enables, IEA; ISS
- ATMIN (ATM interactor): enables, IEA; IBA
- MSX1 (msh homeobox 1): contributes to, IEA | enables, ISS
- NFKB1 (nuclear factor kappa B subunit 1): enables, ISS; IEA
- NKX3-1 (NK3 homeobox 1): enables, IEA; ISS
- PPARG (peroxisome proliferator activated receptor gamma): enables, ISS
- RXRA (retinoid X receptor alpha): contributes to, IEA | enables, IEA
- TAF2 (TATA-box binding protein associated factor 2): enables, IEA; IBA

Genes annotated directly: enables, IEA (181):
AGO1, ATF3, ATF4, ATF5, ATF6, ATF6B, ATOH7, BCOR, BRCA1, BRD7, CBX4, CCNT1, CDK5RAP2, CDK9, CDX1, CEBPB, CHD3, CIART, CREB3L2, CREB3L3, CRY2, CTCF, CTCFL, DDIT3, DHX36,
DLX2, DLX3, DLX5, E2F1, EGR1, EGR2, ERBB4, ETS1, ETV5, FEZF1, FEZF2, FLI1, FOS, FOSL2, FOXA1, FOXA2, FOXA3, FOXC1, FOXC2, FOXF1, FOXI1, FOXJ1, FOXK1, FOXK2, FOXO3,
GABPA, GABPB1, GATA1, GATA3, GATA4, GATA5, GATA6, GFI1, GLI1, GLI2, GLIS2, GRHL1, HDAC1, HHEX, HINFP, HMGB2, HNF1A, HNF1B, HNF4A, HNRNPL, HOXA13, HOXC13, HSF1, IRF1, IRF2,
IRF3, IRF4, IRF5, IRF6, IRF7, IRF8, IRF9, ISL1, JUN, JUND, KCNH2, KDM5A, KLF1, KLF11, KLF15, KLF4, KMT2D, LHX3, LOC100425088, MACROH2A1, MACROH2A2, MAFK, MESP1, MRTFA, NFATC2,
NFATC4, NFE2L2, NKX2-1, NKX2-5, NR1D1, NR1D2, NR5A2, PAX2, PAX6, PAX8, PBX1, PER1, PIAS1, PITX2, POU2F2, PRDM1, PRDM16, PRDM5, PROX1, RAD23B, RARA, RBBP5, RELA, RFX3, RFX6,
RUNX1, RXRB, SFPQ, SIX1, SMAD3, SMAD4, SMAD6, SMARCA2, SOX10, SOX11, SOX13, SOX17, SOX18, SOX4, SOX5, SOX6, SOX9, SP1, SPI1, SREBF2, STAT3, SUV39H1, TAF7, TBL1XR1, TBP,
TBX21, TCF7, TCF7L2, TFAP4, TFCP2, TFCP2L1, TFEB, THRA, TNF, TP53, TP63, TP73, WT1, XRCC5, XRCC6, YAP1, YY1, ZBED2, ZBED4, ZBTB14, ZBTB46, ZBTB48, ZBTB8A, ZNF148, ZNF174,
ZNF217, ZNF263, ZNF281, ZNF513, ZNF579, ZNF639

Genes annotated directly: enables, IBA (44):
A0A1D5QGN1, A0A5F7ZXU2, AHRR, ANKRD23, ARID4A, ARID4B, ARID5A, BAHD1, F6VBF0, F7GPH1, FOXN1, LOC106994839, LOC693611, LOC720207, MAEL, PER2, PER3, POGZ, PRDM10, VSX1, ZFP62, ZFP64, ZNF107, ZNF197, ZNF227,
ZNF229, ZNF384, ZNF407, ZNF423, ZNF462, ZNF473, ZNF48, ZNF484, ZNF507, ZNF521, ZNF574, ZNF585B, ZNF615, ZNF616, ZNF668, ZNF771, ZNF786, ZNF827, ZUP1

Genes annotated directly: enables, IBA; IEA (12):
- AHR (aryl hydrocarbon receptor)
- ARID5B (AT-rich interaction domain 5B)
- ASH2L (ASH2 like, histone lysine methyltransferase complex subunit)
- BASP1 (brain abundant membrane attached signal protein 1)
- FOXH1 (forkhead box H1)
- GABPB2 (GA binding protein transcription factor subunit beta 2)
- MEN1 (menin 1)
- REST (RE1 silencing transcription factor)
- TBL1X (transducin beta like 1 X-linked)
- TBL1Y (transducin beta like 1 Y-linked)
- ZNF335 (zinc finger protein 335)
- ZNF658 (zinc finger protein 658)

Genes annotated directly: contributes to, IEA (8):
- HAND1 (heart and neural crest derivatives expressed 1)
- HAND2 (heart and neural crest derivatives expressed 2)
- HDAC5 (histone deacetylase 5)
- NFYA (nuclear transcription factor Y subunit alpha)
- NFYB (nuclear transcription factor Y subunit beta)
- NFYC (nuclear transcription factor Y subunit gamma)
- NR1H3 (nuclear receptor subfamily 1 group H member 3)
- TCF12 (transcription factor 12)

GO term: transcription cis-regulatory region binding
Binding to a specific sequence of DNA that is part of a regulatory region that controls transcription of that section of the DNA. The transcribed region might be described as a gene, cistron, or operon.
Identifier: GO:0000976
Synonyms: transcription regulatory region sequence-specific DNA binding
Parent terms: is a transcription regulatory region nucleic acid binding; is a sequence-specific double-stranded DNA binding
Child terms with annotated genes: RNA polymerase II transcription regulatory region sequence-specific DNA binding (1236); cis-regulatory region sequence-specific DNA binding (1055); RNA polymerase III transcription regulatory region sequence-specific DNA binding (9); mitochondrial promoter sequence-specific DNA binding (2); core promoter sequence-specific DNA binding (41); transcription termination site sequence-specific DNA binding (2); intronic transcription regulatory region sequence-specific DNA binding (12); RNA polymerase I transcription regulatory region sequence-specific DNA binding (7); purine-rich negative regulatory element binding (5)
